Disease: Charcot-Marie-Tooth disease type 1G
Species: Xenopus tropicalis
Database: Alliance of Genome Resources disease annotations
Description: A Charcot-Marie-Tooth disease type 1 characterized by distal muscle weakness and atrophy with onset in the first or second decade of life that has material basis in heterozygous mutation in the PMP2 gene on chromosome 8q21.13.
Identifier: DOID:0111560
Synonyms: Charcot-Marie-Tooth disease, demyelinating, type 1G; Charcot-Marie-Tooth Disease Type IG; CMT1G; PMP2-related Charcot-Marie-Tooth disease type 1; PMP2-related Charcot-Marie-Tooth neuropathy type 1; PMP2-related CMT1
Parent terms: is a Charcot-Marie-Tooth disease type 1; is a autosomal dominant disease
Evidence codes: IEA electronic annotation

Associated genes (1):
- pmp2 (peripheral myelin protein 2): implicated via orthology, IEA based on PMP2 (Hsa)
